# Defective B3GAT3 causes JDSSDHD

Organism: Homo sapiens
Source: miEAA, miRPathDB Reactome mature

microRNAs (1):
hsa-miR-190a-5p
